Organism: Homo sapiens
Source: Enrichr library TISSUES Curated 2025
Set type: genes or proteins expressed in a tissue or cell type
Resource: https://tissues.jensenlab.org/Search

Genes (2017):
A1CF, A4GNT, AACS, AADAC, AASDH, AASDHPPT, ABCA9, ABCB6, ABCC10, ABCE1, ABCF2, ABHD17A, ABLIM3, ABT1, ACAD11, ACADL, ACADM, ACADSB, ACBD4, ACD, ACO2, ACOT4, ACOT7, ACOX1, ACOX2,
ACSL4, ACSL5, ACTG1, ACTG2, ACTL6B, ACTN1, ACTR1A, ACTR1B, ACTR3, ACTR3B, ACTR6, ACTR8, ACTRT3, ACVR2A, ACY3, ADAMDEC1, ADAMTS5, ADAP1, ADAT2, ADCK5, ADCY10, ADGRF1, ADGRG5, ADGRL3, ADH1B,
ADH6, ADH7, ADIPOR2, ADTRP, AEN, AFTPH, AGR2, AGRN, AGTRAP, AHCYL1, AHCYL2, AHI1, AHNAK2, AHSG, AIDA, AK1, AK4, AKAP1, AKAP7, AKAP9, AKR1A1, AKR1B1, AKR1B10, AKR1C1, AKR1C2,
AKR1C3, AKR1E2, AKR7A2, ALDH18A1, ALDH1A1, ALDH2, ALDH3A1, ALDOC, ALG13, ALPG, AMDHD1, AMIGO2, AMMECR1L, AMT, ANAPC1, ANAPC5, ANG, ANGPT1, ANGPT2, ANKEF1, ANKMY2, ANKRD10, ANKRD13C, ANKRD36C, ANKRD44,
ANKRD49, ANKRD50, ANKRD9, ANKS3, ANKZF1, ANPEP, ANXA10, ANXA2, ANXA9, AOC1, AOX1, AP1M2, AP3B1, AP3B2, AP3S2, APIP, APOA1, APOA4, APOB, APOBEC1, APPL2, APTX, AQP10, AQP2, AQP3,
AQP8, ARB2A, ARFGEF3, ARHGAP29, ARHGAP32, ARHGAP9, ARHGDIA, ARHGEF10, ARHGEF10L, ARHGEF17, ARHGEF19, ARHGEF38, ARID1A, ARID5B, ARL14, ARL15, ARL3, ARL6IP1, ARL6IP6, ARMC1, ARMC7, ARMCX4, ARPC2, ARSD, ARTN,
ASAP3, ASB13, ASB2, ASB7, ASB8, ASCC2, ASIC5, ASMTL, ASPHD1, ASPN, ASS1, ATF4, ATF7, ATF7IP, ATF7IP2, ATG16L1, ATG16L2, ATIC, ATL2, ATP10B, ATP11B, ATP2B1, ATP2C2, ATP4B, ATP5F1A,
ATP5F1B, ATP6V0D2, ATP6V1E1, ATP8B1, ATP8B2, ATP8B4, ATPSCKMT, ATRIP, ATXN7, AURKA, AZGP1, B3GALT5, B3GNT3, B3GNT6, B4GALT4, B4GAT1, BACE2, BAIAP2, BANK1, BARX2, BATF2, BCAP31, BCAS3, BCHE, BCL11B,
BCLAF3, BCO1, BCS1L, BEST2, BICDL2, BIN2, BIVM, BLCAP, BLTP1, BLVRB, BMERB1, BMP4, BOD1L1, BOLA1, BOLA3, BORA, BPGM, BRAT1, BRD3, BSPRY, BTBD10, BTBD2, BTG1, BTN2A1, BTNL3,
BTNL8, BTNL9, C1QTNF1, C1R, C2CD4A, C8G, CA7, CA9, CAAP1, CAB39, CACHD1, CACNA1C, CACNB2, CACNB3, CADM2, CADPS2, CALB2, CALCOCO2, CALM1, CALM2, CALM3, CALML3, CALML4, CALR, CAMKK2,
CAMKMT, CAPN13, CAPN9, CAPRIN1, CAPZA1, CAPZA2, CAPZB, CARD14, CARD6, CARMIL1, CASC3, CASD1, CASP4, CASP5, CASZ1, CBLIF, CBR4, CBX1, CBX3, CBX4, CCDC127, CCDC159, CCDC170, CCDC22, CCDC43,
CCDC80, CCDC88C, CCDC92, CCDC97, CCHCR1, CCKAR, CCKBR, CCL11, CCL24, CCL26, CCL7, CCM2L, CCNB1IP1, CCSAP, CCT2, CCT3, CCT5, CCT6A, CCT7, CD109, CD151, CD164, CD177, CD300LF, CD320,
CD58, CD59, CD79A, CD79B, CD82, CDC20, CDC23, CDC40, CDC42, CDC42EP4, CDCA4, CDCA7, CDCA8, CDHR3, CDK10, CDK18, CDK5RAP1, CDK5RAP3, CDKN2AIP, CDX1, CDX2, CEACAM20, CEACAM7, CENPN, CENPQ,
CENPU, CENPW, CEP76, CEP89, CERS6, CES1, CES2, CES3, CFAP410, CFAP45, CFB, CFH, CGNL1, CHCHD1, CHCHD2, CHCHD4, CHCHD5, CHD8, CHGA, CHMP4C, CHN1, CHP2, CHPF, CHRFAM7A, CHST12,
CHST15, CHST5, CIAO1, CIAO3, CIDEB, CIDEC, CIMAP1D, CISH, CKB, CKMT1A, CKMT1B, CLCA1, CLCA4, CLCN3, CLCNKA, CLDN2, CLDN3, CLDN4, CLDN7, CLDN8, CLEC18A, CLEC18C, CLEC1B, CLEC7A, CLIC5,
CLIC6, CLINT1, CLIP1, CLMN, CLPTM1L, CLTC, CLTRN, CLU, CMAS, CMPK1, CNDP2, CNN1, CNNM2, CNOT11, CNOT8, CNPPD1, CNPY3, CNRIP1, CNTD1, CNTLN, COASY, COG4, COLGALT2, COPA, COQ10A,
COQ6, COQ8A, CORO7-PAM16, COTL1, CPE, CPPED1, CRABP2, CRADD, CREB3L1, CREB3L3, CRISP3, CRMP1, CRNN, CRYM, CSDC2, CSGALNACT2, CSNK1G2, CTBP2, CTDP1, CTNNA1, CTNNAL1, CTSB, CTSC, CTSE, CTSL,
CTSO, CTSZ, CUX1, CWH43, CXCR3, CXCR4, CXXC1, CYB5D2, CYB5R1, CYBRD1, CYP27A1, CYP2B6, CYP2C18, CYP3A5, CYP4A11, CYP4F11, CYP4F12, CYP4F2, CYTL1, CZIB, DAND5, DAO, DBR1, DCAF10, DCDC2,
DCHS2, DCUN1D2, DDAH1, DDAH2, DDX19A, DDX19B, DDX20, DDX24, DDX51, DDX55, DDX56, DEAF1, DEF8, DEFA5, DEFA6, DEFB1, DENND1C, DENND3, DEPP1, DEPTOR, DERL1, DGCR6L, DHDH, DHRS11, DHRS3,
DHRS4L2, DHRS9, DHRSX, DHX32, DHX35, DHX37, DHX58, DIABLO, DIDO1, DIO3, DISP1, DLGAP3, DLX2, DMAP1, DMBT1, DMRT3, DNA2, DNAAF2, DNAI7, DNAJA3, DNAJB12, DNAJB2, DNAJB5, DNAJC10, DNAJC19,
DNASE1, DNHD1, DNMT3B, DNTTIP2, DOCK10, DOCK2, DOK3, DOK4, DPEP1, DPH2, DPP3, DPP4, DPP9, DPY19L4, DPYS, DPYSL2, DPYSL3, DPYSL5, DRC3, DROSHA, DSN1, DST, DSTN, DUS1L, DUS2,
DUSP2, DUSP3, DUSP6, DVL2, DYNC1I2, ECH1, ECHDC3, ECHS1, EDC4, EDEM2, EDN2, EEF1A2, EEF1AKMT3, EEF2, EFCAB7, EFHC2, EFNA3, EGF, EGLN1, EGLN3, EI24, EIF3D, EIF3I, EIF3L, EIF4A3,
EIF4E, EIF4EBP1, EIF4ENIF1, EIF5AL1, EIPR1, ELAVL1, ELMO3, ELOC, ELP6, EMB, EMC3, ENDOV, ENO1, ENO2, ENTPD3, EPN3, EPRS1, EPS8L3, ERAL1, ERBB3, ERC1, ERCC6L, ERLIN2, ERLN, ERP29,
ESAM, ESD, ESRP1, ESYT2, ESYT3, ETF1, ETFA, ETFDH, ETS2, ETV4, ETV7, EXOC3, EXOC3L1, EXOSC2, EZR, FA2H, FAAH2, FABP1, FABP2, FABP6, FABP7, FAH, FAM111A, FAM114A1, FAM13A,
FAM151A, FAM161A, FAM222B, FAM234A, FAM3A, FAM3C, FAM3D, FAM50A, FAM76A, FANCC, FAU, FBF1, FBXL12, FBXL19, FBXL20, FBXL5, FBXO22, FBXO28, FBXO30, FBXW5, FCGBP, FDX2, FEM1C, FERMT1, FGF19,
FGFR1, FGFR4, FGL2, FHIP1B, FHIT, FIG4, FILIP1, FKBP8, FKBPL, FKTN, FLAD1, FLOT1, FLVCR1, FLVCR2, FMNL3, FMO1, FNTA, FOLH1, FOS, FOXA3, FOXF1, FOXI1, FOXO3, FOXRED2, FPGT,
FRMD8, FSCN1, FSTL4, FTH1, FTL, FTSJ3, FUBP1, FUT3, FUT5, FUZ, GAA, GABARAPL1, GAL3ST3, GALE, GALNT11, GALNT12, GALNT14, GALNT9, GALR1, GANAB, GANC, GAPDH, GAPVD1, GAREM1, GAST,
GATAD2A, GATD1, GATD3, GCHFR, GCNT3, GDA, GDAP2, GDE1, GDI1, GDPD2, GDPD3, GEMIN6, GEMIN8, GFM1, GFM2, GGNBP2, GGT5, GGT6, GHDC, GHRL, GIMAP6, GIN1, GIPC2, GIPR, GJB2,
GKN1, GKN2, GLB1, GLB1L2, GLDN, GLMP, GLO1, GLP2R, GLRX2, GLUL, GLYAT, GNE, GNPNAT1, GOLGA4, GOLIM4, GON4L, GOSR2, GOT2, GPATCH2L, GPATCH4, GPBP1L1, GPD2, GPHRA, GPR107, GPRC5A,
GPX3, GRAMD2B, GRB2, GREM1, GREM2, GRHPR, GRID1, GRM8, GRSF1, GSDMA, GSDMB, GSKIP, GSN, GSTM1, GSTM2, GSTP1, GTF2F1, GTF2H2C, GTF2IRD2B, GTF3C2, GTF3C6, GUCA2A, GUCA2B, GUF1, GUSB,
H1-0, H2AC11, H2BC12, H2BC14, H3C7, HABP2, HACD3, HACD4, HADHB, HAUS6, HAUS7, HBG1, HBG2, HCK, HDAC11, HDAC7, HDAC8, HDHD3, HDX, HEATR6, HELQ, HEPH, HERPUD2, HFE, HHLA2,
HIBCH, HKDC1, HLA-DRA, HLA-DRB5, HLX, HMBOX1, HMBS, HMCN2, HMGB1, HMGN3, HMOX2, HNF1B, HNRNPA2B1, HNRNPA3, HNRNPC, HNRNPH1, HNRNPH3, HNRNPK, HNRNPL, HOOK3, HOXA9, HOXB5, HOXB6, HOXB7, HOXD10,
HOXD9, HPDL, HPGD, HPS3, HPSE, HRH2, HSD17B11, HSD17B2, HSD3B2, HSD3B7, HSDL2, HSP90AA1, HSP90AB1, HSPA1A, HSPA1B, HSPA4, HSPA5, HSPA8, HSPA9, HSPD1, HSPG2, HTR2B, HTR3A, HTR3B, HTR4,
IAH1, IARS1, ICA1, ICOSLG, IDH1, IDH2, IDH3A, IER2, IFI27, IFI27L1, IFIT1, IGFBP4, IGFLR1, IL12RB1, IL15, IL17RE, IL1RN, IL22RA1, IL32, IL36A, IL37, ILF3, ILK, IMMT, IMPDH2,
INA, INO80B, INPP1, INPP5B, INSC, INSL5, INTS11, INTS12, IRF2BP1, ISG15, ISOC2, ITGA9, ITGB7, ITLN1, ITLN2, ITM2C, ITPA, ITPKB, JCHAIN, JDP2, KANSL3, KATNBL1, KAZALD1, KCMF1, KCNJ13,
KCNK15, KCTD11, KCTD5, KCTD9, KDELR3, KERA, KHNYN, KIAA1191, KIAA1549, KIF16B, KIF20B, KIF21A, KIF24, KITLG, KLC3, KLC4, KLHL15, KLHL24, KLHL28, KLK6, KLKB1, KLRK1, KMT5B, KRT18, KRT20,
KRT24, KRT78, KRT8, KRTAP13-3, KRTCAP2, KYAT3, L3MBTL2, LAMB1, LAMTOR5, LARP1B, LCN2, LDLR, LEFTY1, LEO1, LGALS1, LGALS12, LGALS3, LGALS3BP, LGALS4, LGALS9, LGALS9C, LIF, LILRB5, LIMA1, LIME1,
LIPF, LIPH, LMLN, LMNA, LMNB1, LMO2, LNPK, LNX2, LOC102723996, LOC102724023, LOC102724652, LOC112694756, LONRF3, LPCAT4, LPP, LPXN, LRG1, LRP12, LRRC14, LRRC19, LRRC2, LRRC49, LRRCC1, LRRFIP2, LSAMP,
LSG1, LSP1, LSR, LTB, LTBP3, LUM, LYG1, LYPLA2, LYRM1, LYZ, LZIC, MAFF, MAGEA12, MAGEA4, MAGEA9, MAGEA9B, MAGI3, MAIP1, MAMDC2, MANF, MAP1B, MAP3K10, MAP3K9, MAPKAP1, MAPKAPK3,
MARCHF1, MARS1, MARS2, MBD4, MBLAC2, MBOAT7, MBTD1, MCRIP1, MDM2, MDM4, MDP1, MECP2, MED18, MED4, MELK, MEP1A, MEP1B, MEPCE, MEST, METAP2, METTL18, METTL25, MFF, MFN1, MFSD1,
MFSD11, MFSD6, MGAM, MGME1, MICAL1, MICAL2, MICALL2, MICOS10-NBL1, MIOX, MISP, MLLT6, MLNR, MLXIPL, MMAB, MMP10, MMP12, MMP13, MMP7, MOB2, MOCS1, MOCS2, MOGAT1, MOGAT2, MORF4L1, MPPED2,
MPST, MPZ, MPZL3, MRAP2, MREG, MRM1, MRPL11, MRPL34, MRPL35, MRPL38, MRPS11, MRPS34, MRPS7, MS4A10, MS4A12, MSMO1, MSTN, MT1M, MT1X, MTAP, MTARC2, MTERF1, MTERF4, MTG2, MTHFD2,
MTIF3, MTMR11, MTMR9, MTTP, MUC12, MUC13, MUC17, MUC2, MUC20, MUC21, MUC3B, MUC4, MUC5AC, MUC6, MUCL3, MYCT1, MYH11, MYH14, MYL6, MYLK, MYO15B, MYO1A, MYO5B, MYO6, MYO9B,
MYOM3, N4BP2L2, NAA16, NAA35, NAA50, NAALADL1, NAALADL2, NABP1, NAGK, NAGPA, NAGS, NARS1, NCBP3, NCKAP1L, NDE1, NDFIP1, NDRG2, NDUFA9, NDUFAB1, NDUFS1, NDUFS3, NECAP2, NEK2, NEK3, NELL2,
NEMF, NEUROG3, NFIB, NHLRC2, NIPSNAP1, NIPSNAP2, NKAIN3, NKAP, NKAPD1, NKX2-3, NLGN1, NLRP2, NLRP3, NLRX1, NME1, NME4, NMNAT3, NMRK1, NMUR2, NOB1, NOP14, NOP16, NOP2, NOSTRIN, NOX1,
NOXA1, NOXO1, NPHS2, NPRL2, NPTN, NQO1, NR1H4, NR1I3, NR2C1, NRBF2, NRF1, NRG1, NRIP2, NRXN3, NSMF, NSUN3, NSUN4, NTN4, NTRK1, NUCKS1, NUDT13, NUFIP1, NUP160, NUP37, NUP62CL,
NUP85, NXPE1, NXPE2, NXPE4, OAS1, OCEL1, ODAPH, OGFOD2, OGG1, OGT, OLFM4, OLFML3, ORMDL3, OSBPL2, OSBPL5, OSMR, OTUB1, OTUD5, OTULINL, OVCA2, OXCT1, P3H1, P4HA3, P4HB, P4HTM,
PA2G4, PAFAH1B1, PAFAH1B2, PAG1, PALM2AKAP2, PAMR1, PAPSS2, PAQR5, PAQR7, PARD3B, PARK7, PARN, PARP12, PARP8, PARVB, PATZ1, PAX4, PAX9, PCBP1, PCDH18, PCDHGA5, PCGF2, PCMT1, PCNP, PCNX1,
PCNX2, PCNX4, PDCD6, PDCD7, PDE10A, PDE9A, PDIA3, PDSS1, PDXP, PDZK1, PEBP1, PECR, PEDS1, PEX11A, PEX26, PEX6, PFDN1, PFN1, PGA3, PGA4, PGA5, PGAM4, PGAP3, PGC, PGGHG,
PGK1, PGLS, PGLYRP4, PGM2, PGPEP1, PHB1, PHETA2, PHF10, PHF20L1, PHF23, PHF5A, PHKA2, PHOSPHO1, PHYKPL, PICK1, PID1, PIF1, PIGG, PIGO, PIGR, PIK3R6, PIKFYVE, PIM3, PIMREG, PITPNA,
PITPNM1, PKM, PKNOX2, PKP3, PLA2G15, PLA2G2A, PLA2G4F, PLA2G5, PLAAT3, PLAGL1, PLBD1, PLCD3, PLD3, PLEKHA1, PLEKHA3, PLEKHA5, PLEKHB1, PLEKHB2, PLIN3, PLIN4, PLK1, PLK2, PLOD2, PLOD3, PLS1,
PLSCR1, PLSCR4, PM20D1, PMEL, PMF1-BGLAP, PMP22, PMPCA, PNPLA6, PNPLA7, PODN, PODNL1, POF1B, POGZ, POLDIP2, POLR1A, POLR1D, POLR2J, POPDC2, POT1, POTEF, POU2AF1, POU2AF3, POU2F3, PPA1, PPHLN1,
PPIA, PPIE, PPIL4, PPM1A, PPM1B, PPP1R11, PPP1R12A, PPP1R14D, PPP1R15B, PPP1R1B, PPP1R21, PPP1R26, PPP1R37, PPP1R9A, PPP2R1A, PPP2R5D, PPP4R3A, PPWD1, PQBP1, PRDM10, PRDX1, PRDX2, PRDX3, PRDX4, PRDX5,
PRICKLE3, PRICKLE4, PRKAA1, PRKCZ, PROC, PROM1, PRPF4, PRPF40B, PRPF6, PRPS1L1, PRR5, PRRC2C, PRSS58, PRSS8, PSEN2, PSG3, PSKH1, PSMA1, PSMA2, PSMA7, PSMB10, PSMB2, PSMB3, PSMB6, PSMC2,
PSMC3, PSMD14, PSME3IP1, PSTK, PTCD3, PTGDR, PTGER3, PTPN12, PTPN3, PTPN4, PTPRB, PTPRJ, PTPRR, PTTG1IP, PUDP, PUS7L, PYCARD, PYY, QPCTL, RAB11FIP1, RAB17, RAB1A, RAB22A, RAB25, RAB3IL1,
RAB7B, RACK1, RAD17, RAET1E, RAI1, RALGPS1, RAN, RANBP3, RARG, RASAL3, RASSF6, RASSF9, RBKS, RBM15B, RBM28, RBM8A, RBP1, RBP5, REC8, RECQL5, REG3A, REG4, REL, RELA, RELT,
RERGL, RESF1, RETNLB, RETREG1, RETSAT, REXO1, RGN, RGS14, RHCG, RHEBL1, RHOA, RHOF, RHOJ, RIMBP2, RIMS1, RIPOR1, RNASE1, RNASE2, RNASE3, RNASEH1, RNASET2, RNF111, RNF121, RNF166, RNF167,
RNF185, RNF186, RNF19A, RNF19B, RNF20, RNF32, RNF38, ROBO4, RORC, RP1L1, RPL15, RPL18, RPL21, RPL26, RPL27A, RPL28, RPL3, RPL35A, RPL37, RPL39, RPL5, RPLP0, RPP21, RPS10, RPS19,
RPS2, RPS29, RPS5, RPS6, RPS6KA1, RPS9, RPSA, RRP1B, RRP7A, RSAD1, RSL1D1, RSL24D1, RSRC2, RUBCNL, RUVBL1, RUVBL2, SACK1E, SAE1, SAMD9, SART1, SAXO2, SBF2, SCAP, SCAPER, SCEL,
SCFD2, SCN5A, SCNN1A, SDC4, SDCBP, SDHA, SDR9C7, SEC11A, SELENBP1, SELENOO, SEMA4A, SEMA4B, SEMA4D, SENP1, SEPTIN1, SEPTIN11, SEPTIN2, SEPTIN5, SERBP1, SERPINA1, SERPINA4, SERPINB1, SERPINB4, SERPINB5, SERPINB6,
SERPINB8, SETD2, SETD5, SETDB2, SFTA2, SGIP1, SGK3, SGO2, SH3BP5L, SH3D19, SH3RF2, SHQ1, SHROOM3, SIAH1, SIDT1, SIGIRR, SIRT7, SLC10A2, SLC12A2, SLC12A8, SLC13A1, SLC14A1, SLC15A1, SLC16A1, SLC16A9,
SLC17A4, SLC17A5, SLC19A1, SLC19A2, SLC1A5, SLC22A11, SLC22A12, SLC22A2, SLC22A23, SLC22A4, SLC22A6, SLC22A7, SLC23A1, SLC23A3, SLC25A16, SLC25A21, SLC25A34, SLC25A39, SLC25A40, SLC26A3, SLC26A6, SLC27A2, SLC28A1, SLC28A2, SLC28A3,
SLC29A1, SLC29A3, SLC2A3, SLC2A4, SLC2A5, SLC30A5, SLC30A9, SLC34A2, SLC35A2, SLC35B2, SLC35B3, SLC35D2, SLC35F2, SLC35H1, SLC36A1, SLC37A4, SLC38A12, SLC38A6, SLC39A14, SLC39A3, SLC39A5, SLC39A9, SLC41A3, SLC44A2, SLC44A3,
SLC44A4, SLC47A1, SLC47A2, SLC51A, SLC5A10, SLC5A12, SLC5A4, SLC5A6, SLC5A9, SLC61A1, SLC66A1, SLC66A3, SLC6A18, SLC6A7, SLC71A1, SLC7A2, SLC9A2, SLC9A3, SLC9A4, SLC9A8, SLFN13, SLITRK6, SLPI, SLTM, SLU7,
SMAGP, SMAP1, SMAP2, SMARCC2, SMARCD2, SMC6, SMCO4, SMG8, SMIM3, SMIM30, SMPDL3B, SMR3B, SMTN, SMTNL2, SMUG1, SMYD2, SMYD3, SNAP47, SNCG, SNRNP25, SNRPF, SNTA1, SNTN, SNX16, SNX2,
SNX3, SNX33, SNX7, SOAT2, SOD1, SOD2, SOD3, SOX10, SOX15, SPAG16, SPAM1, SPATA20, SPATA7, SPCS3, SPDEF, SPDL1, SPG11, SPG7, SPIB, SPINK7, SPINT1, SPINT2, SPNS1, SPON2, SPRTN,
SPTY2D1, SQLE, SRFBP1, SRI, SRPRB, SRRM5, SRSF5, SRSF6, SRSF9, SS18L1, ST13, ST6GALNAC6, ST7L, ST8SIA1, STAP2, STARD3, STARD3NL, STARD5, STC1, STEAP3, STEAP4, STIP1, STK16, STK17A, STK33,
STMN1, STN1, STOML1, STT3A, STUB1, STX12, STX3, STXBP6, SUGP2, SULF2, SULT1A1, SULT1C4, SUMF1, SUMF2, SUPT3H, SURF1, SUSD2, SVEP1, SWT1, SYBU, SYNCRIP, SYNGR2, TAC1, TACR2, TADA2B,
TADA3, TAF1B, TAF2, TAGLN3, TANK, TAOK3, TARDBP, TASP1, TBC1D22A, TBC1D23, TBC1D2B, TBC1D9B, TBCD, TCEA3, TCEAL6, TCEANC, TCF19, TCF7L2, TCP1, TCTN1, TDG, TDP2, TEFM, TENT4B, TENT5A,
TENT5C, TERF2IP, TET3, TF, TFB2M, TFF1, TFF2, TFF3, TGFA, TGFB1, TGM1, THAP1, THEMIS, THNSL2, THOC5, THOC7, THUMPD2, TIGD6, TIMM50, TINAGL1, TIPE2, TJP3, TLCD3A, TLDC2, TLE1,
TM2D3, TM4SF20, TM4SF4, TM9SF2, TMBIM1, TMC4, TMC7, TMCO4, TMED10, TMEFF2, TMEM106B, TMEM107, TMEM125, TMEM134, TMEM139, TMEM143, TMEM161A, TMEM163, TMEM183A, TMEM184A, TMEM184C, TMEM185B, TMEM187, TMEM200A, TMEM205,
TMEM214, TMEM223, TMEM248, TMEM252, TMEM260, TMEM267, TMEM35A, TMEM39A, TMEM39B, TMEM45B, TMEM54, TMEM61, TMEM68, TMEM80, TMEM86A, TMIGD1, TMOD2, TMOD3, TMPRSS11A, TMPRSS11B, TMPRSS15, TMPRSS4, TMTC3, TMX1, TMX3,
TNFAIP8, TNFAIP8L2-SCNM1, TNFRSF10B, TNFRSF21, TNIP1, TNPO3, TNRC6A, TNS2, TOMM40, TOR3A, TOR4A, TP53, TP53I13, TP53I3, TP53RK, TP73, TPD52, TPI1, TPK1, TPM1, TPM2, TPM4, TPST2, TRABD2A, TRAF1,
TRAF3IP2, TRAPPC11, TRAPPC13, TRAPPC3, TRAPPC5, TRIM15, TRIM26, TRIM31, TRIM39, TRIM8, TRIOBP, TRIP10, TRIT1, TRMO, TRMT2A, TRMT2B, TRMU, TRNAU1AP, TRPM6, TRPM7, TRPV4, TRPV5, TSC22D1, TSC22D3, TSEN15,
TSEN2, TSKU, TSPAN1, TSPAN13, TSPAN3, TSPAN33, TSPAN8, TTC23, TTC3, TTC38, TTI2, TTR, TUBA1A, TUBA1B, TUBA1C, TUBAL3, TUBB, TUBB2A, TUBB2B, TUBB3, TUBD1, TUFM, TUT1, TXN2, TXNDC12,
TXNDC15, TXNL1, TYW1, TYW2, UBA1, UBA5, UBAP1, UBE2D2, UBE2E1, UBE2N, UBE2S, UBLCP1, UBQLN4, UBXN1, UBXN11, UCHL1, UCK1, UGT1A10, UGT1A8, UGT3A1, UNC45A, UNC5CL, UPK3B, UPP1, UQCRC1,
UQCRC2, URGCP, URM1, USH1C, USP22, USP34, USP38, USP40, USP47, USP48, UTP6, UVSSA, VBP1, VDAC1, VDAC2, VIL1, VIM, VIPR1, VIRMA, VPS16, VPS26A, VPS33A, VPS35, VPS45, VPS52,
VPS72, VPS8, VRK2, VSIG1, VSIG10, VSIG2, VTA1, WBP1L, WDFY3, WDR1, WDR13, WDR33, WDR44, WDR48, WDR55, WDR77, WDR83OS, WDR91, WFDC1, WFDC2, WNT11, WSB1, WSCD1, XDH, XPNPEP2,
XRN1, XRN2, YAP1, YIF1B, YIPF4, YPEL5, YRDC, YTHDF1, YWHAE, YWHAG, YWHAZ, YY1AP1, ZBTB20, ZC4H2, ZCCHC10, ZCCHC7, ZCCHC8, ZDHHC14, ZDHHC2, ZDHHC3, ZDHHC7, ZFAND1, ZFP2, ZFP64, ZFR,
ZG16, ZNF195, ZNF212, ZNF217, ZNF22, ZNF248, ZNF250, ZNF280C, ZNF280D, ZNF3, ZNF33B, ZNF385B, ZNF394, ZNF438, ZNF483, ZNF496, ZNF507, ZNF513, ZNF524, ZNF529, ZNF552, ZNF555, ZNF558, ZNF561, ZNF562,
ZNF564, ZNF573, ZNF579, ZNF586, ZNF616, ZNF641, ZNF644, ZNF655, ZNF780A, ZNF816, ZNF821, ZNF830, ZSCAN9, ZSWIM1, ZUP1, ZWINT, ZZZ3

Gene list: ALIMENTARY CANAL
